Gene list: Bazex-Dupre-Christol syndrome
Species: Homo sapiens
Database: Enrichr library Rare Diseases AutoRIF ARCHS4 Predictions
Set type: genes associated with a disease
Resource: https://amp.pharm.mssm.edu/geneshot/

Genes (200):
A1BG A1CF ABAT AC236040.1 ACSM2A ACSM5 ADGRB2 ADGRE3 ADH1A ADH1B ADH4 ADH6 AFM AGXT ALDH2 ALDH6A1 ANGPTL3 APBA1 APLP1 APOA5 APOC4-APOC2 APOF ARG1 ARHGEF25 ARHGEF40
ARNT2 ASGR1 ASPNAT ATP1B2 B3GAT1 BRSK1 BRSK2 C14orf132 C2orf72 C3P1 C6 C8A C8B C9 CACNG7 CADM3 CADM4 CADPS CAMK2B CASKIN1 CDS2 CFHR1 CFHR2 CHRD CLIP3
CPB2 CPE CPLX1 CRTC1 CTD-3088G3.8 CXXC4 CYP2C8 CYP2C9 CYP2D6 CYP2E1 CYP4A11 CYP4A22 CYP4F3 CYP8B1 DISP2 DLEC1 DLG4 DPYS F10 F11 F2 F7 F9 FAM168A FBXL16
FGB FGFR3 FMO3 FRRS1L FTCD GC GHR GJB1 GLS2 GLYAT GNAO1 GNMT GYS2 HAO1 HAO2 HGFAC HNRNPA3P4 HP HPD HPN HPR HPX HSD17B6 HYAL1 IGFALS
INHBC INSYN1 ITIH1 ITIH4 KCNQ2 KIF1B KIF5A KNG1 LAMTOR5P1 MAPK8IP1 MAPK8IP2 MAPT MASP2 MAST1 MAST3 MAT1A MBL2 MLXIPL MTND4P20 NDRG2 NLGN2 NRXN2 NTN1 ORM1 ORM2
PAH PCSK1N PDZD4 PIPOX PLG PLGLB2 PON1 PON3 PROC PRODH2 PRRT2 PSD PTPRN2 QKI R3HDM2 RAPGEF4 RBFOX3 RDH16 RGMA RGN RNASE4 RP11-1109M24.7 RP11-231P20.2 RP11-903H12.5 RP3-369A17.6
RP4-608O15.3 RP5-1187M17.10 RUNDC3A SAA4 SARDH SCAMP5 SCD5 SCG5 SCN2B SEC16B SEPTIN3 SERPINA1 SERPINA10 SERPINA4 SERPINC1 SERPINF2 SFXN5 SHC2 SLC22A1 SLC22A17 SLC22A7 SLC25A18 SLC25A47 SLC27A5 SLC29A4
SLC2A2 SLC38A3 SLC38A4 SLC51A SNCB SORL1 SOX2 SPTBN4 SRGAP3 ST13P13 SYN1 SYP SYT7 TLCD4 TMEM151B TYRO3 UGT1A1 UGT2B10 UGT2B7 UPB1 UROC1 VTN WASF3 ZBTB20 ZNF358
